Organism: Saccharomyces cerevisiae S288C
Source: Gene Ontology annotations
Aspect: molecular function
Evidence codes: EXP inferred from experiment; IBA biological aspect of ancestor; IDA direct assay; IEA electronic annotation; IMP mutant phenotype; NAS non-traceable author statement; RCA reviewed computational analysis

Genes annotated directly (3):
- TPS1: contributes to, IDA PMID:1425702; IMP PMID:1425702 | enables, EXP PMID:2546763; IMP PMID:9837904; IEA; IBA; 1 more
- TPS3 (trehalose 6-phosphate synthase/phosphatase complex subunit): contributes to, IMP PMID:9837904
- TSL1 (trehalose 6-phosphate synthase/phosphatase complex subunit): contributes to, IMP PMID:9837904

Complexes and other annotated entities (2):
- Trehalose-6-phosphate synthase/phosphatase complex, tsl1 variant: enables, NAS PMID:9837904
- Trehalose-6-phosphate synthase/phosphatase complex, tps3 variant: enables, NAS PMID:9837904

GO term: alpha,alpha-trehalose-phosphate synthase (UDP-forming) activity
Catalysis of the reaction: UDP-glucose + D-glucose-6-phosphate = UDP + alpha,alpha-trehalose-6-phosphate.
Identifier: GO:0003825
Synonyms: transglucosylase activity; trehalose 6-phosphate synthase activity; trehalose 6-phosphate synthetase activity; trehalose-phosphate synthase activity; trehalose-phosphate synthetase activity; trehalosephosphate-UDP glucosyl transferase activity
Parent terms: is a UDP-glucosyltransferase activity
